spondyloepimetaphyseal dysplasia with joint laxity type 2
Mus musculus, Alliance of Genome Resources disease annotations

A spondyloepimetaphyseal dysplasia with joint laxity characterized by short stature, distinctive midface retrusion, progressive knee malalignment, generalized ligamentous laxity, multiple joint dislocations, and mild spinal deformity that has material basis in heterozygous mutation in KIF22 on chromosome 16p11.2.

Identifier: DOID:0112199
Synonyms: KIF22-related condition; SEMDJL2; SEMD-MD; spondyloepimetaphyseal dysplasia with joint laxicity, Hall type; spondyloepimetaphyseal dysplasia with joint laxity, Hall type; spondyloepimetaphyseal dysplasia with joint laxity, leptodactylic type
Parent terms: is a autosomal dominant disease; is a spondyloepimetaphyseal dysplasia with joint laxity
Evidence codes: IEA electronic annotation

Associated genes (1):
- Kif22 (kinesin family member 22): implicated via orthology, IEA based on KIF22 (Hsa)
